short stature, hearing loss, retinitis pigmentosa, and distinctive facies
Drosophila melanogaster, Alliance of Genome Resources disease annotations

A syndrome that is characterized by short stature, brachydactyly, dysmorphic facial features, hearing loss, and visual impairment and that has material basis in homozygous or compound heterozygous mutation in the EXOSC2 gene on chromosome 9q34.

Identifier: DOID:0081175
Synonyms: EXOSC2-related condition; RETINITIS PIGMENTOSA-HEARING LOSS-PREMATURE AGING-SHORT STATURE-FACIAL DYSMORPHISM SYNDROME; SHRF
Parent terms: is a autosomal recessive disease; is a retinitis pigmentosa; is a syndrome; is a Facies; is a Hearing Loss; is a Dwarfism
Evidence codes: IEA electronic annotation

Associated genes (1):
- Rrp4 (Rrp4): implicated, CEC (P{KK108526}unspecified) PMID:31628467; CEC (PBac{RB}Rrp4<e00463>|PBac{PB}Rrp4<c00021>) PMID:31628467; CEA (PBac{RB}Rrp4<e00463>|PBac{PB}Rrp4<c00021>) PMID:31628467; 9 more | implicated via orthology, IEA based on EXOSC2 (Hsa), RRP4 (Sce)
